Cell type: Regulatory T(Treg) cell, Colon, Colon Cancer
Species: Homo sapiens
Database: CellMarker 2.0
Cell Ontology: CL:0000815
Papers: Single-cell transcriptomic profiling unravels the adenoma-initiation role of protein tyrosine kinases during colorectal tumorigenesis. Signal transduction and targeted therapy 2022 (PMID 35221332)
Tissue: Colon
Condition: Colon Cancer

Marker genes (1):
- FOXP3 (forkhead box P3): experiment (PMID 35221332)
